cingulate gyrus development
Mus musculus, Gene Ontology annotations

The progression of the cingulate gyrus over time from its initial formation until its mature state. The cingulate gyrus is a ridge in the cerebral cortex located dorsal to the corpus callosum.

Identifier: GO:0021765
Parent terms: is a animal gross anatomical part developmental process; part of limbic system development
Aspect: biological process
Evidence codes: IMP mutant phenotype

Genes annotated directly (1):
- Gabrb3 (GABRB3, gamma-aminobutyric acid type A receptor subunit beta 3): acts upstream of or within, IMP PMID:29086765
